Organism: Drosophila melanogaster
Source: FlyEnrichr library GO Biological Process GeneRIF
Set type: genes linked to the term through PubMed papers that mention both

Genes (14):
AGO1, bsk, ey, Hipk, Ilp2, Jarid2, nub, Nurf-38, PKD, sd, Stat92E, toy, wg, yki

Gene list: regulation of programmed cell death (GO:0043067)
